Organism: Xenopus laevis
Source: Xenbase phenotype annotations

Genes whose perturbation gives this phenotype (2):
- pax6.L (paired box 6 L homeolog): CRISPR PMID:31872467
- pax6.S (paired box 6 S homeolog): CRISPR PMID:31872467

Phenotype: absent retinal outer nuclear layer
Absence of retinal outer nuclear layer.
Identifier: XPO:0125336
Synonyms: missing retinal outer nuclear layer
